Gene set: irf2
Organism: Homo sapiens
Source: Harmonizome dataset GeneRIF Biological Term Annotations
Set type: biological term
Association: gene-biological term associations from literature-supported statements describing functions of genes
Measurement: association by literature curation
interferon regulatory factor 2. IRF2 encodes interferon regulatory factor 2, a member of the interferon regulatory transcription factor (IRF) family. IRF2 competitively inhibits the IRF1-mediated transcriptional activation of interferons alpha and beta, and presumably other genes that employ IRF1 for transcription activation. However, IRF2 also functions as a transcriptional activator of histone H4. [provided by RefSeq, Jul 2008] (NCBI Entrez Gene Database, 3660)

Genes (25):
- CD83 (CD83 molecule)
- CXCR4 (C-X-C motif chemokine receptor 4)
- EP300 (EP300 lysine acetyltransferase)
- FGF7 (fibroblast growth factor 7)
- IFNG (interferon gamma)
- IL12B (interleukin 12B)
- IL4 (interleukin 4)
- IL7 (interleukin 7)
- IRF1 (interferon regulatory factor 1)
- IRF2 (interferon regulatory factor 2)
- IRF2BP1 (interferon regulatory factor 2 binding protein 1)
- IRF2BP2 (interferon regulatory factor 2 binding protein 2)
- IRF8 (interferon regulatory factor 8)
- MIR221 (microRNA 221)
- MYH2 (myosin heavy chain 2)
- NF1 (neurofibromin 1)
- NUCLEOLIN (nucleolin multifunctional protein)
- OPRK1 (opioid receptor kappa 1)
- PRSS3 (serine protease 3)
- RIGI (RNA sensor RIG-I)
- SOCS3 (suppressor of cytokine signaling 3)
- SPI1 (Spi-1 proto-oncogene)
- SPINK1 (serine peptidase inhibitor Kazal type 1)
- STAT1 (signal transducer and activator of transcription 1)
- TAP1 (transporter 1, ATP binding cassette subfamily B member)
